Organism: Homo sapiens
Source: ChEA3 tissue library, lymphatic
Content: genes co-expressed with the factor in samples of this tissue

Co-expressed genes (300):
PPP1R13B, RP11-314N13.10, AL132640.1, RP11-792A8.3, ARFGEF2, RP1-223H12.5, RP11-182I10.1, PPM1D, RP11-46H11.2, AC010522.1, RPS17P5, NONOP2, RP11-478C6.4, IGKV1D-16, RP11-491H9.4, RP11-807E13.2, RP11-417N10.5, AL590762.11, CTB-20D2.1, AP000662.9, RP5-1073F15.1, RP11-212D19.5, TMED11P, TUBB4BP2, RP4-631H13.6,
RP4-673D20.5, RP11-544M22.3, FAM228A, NDUFA8P1, AC011742.3, RP11-573M3.3, RP11-142L1.3, TBX4, KLF3P1, CYCSP32, RPL26P35, RP11-378G13.2, SDHDP2, AC016894.1, MTNR1B, TRAJ17, AC062016.2, MIPEPP1, TRAJ30, EIF2S2P5, MYL12BP2, RP11-109M19.4, RP11-77K12.7, IFNA5, RP11-883G10.1,
PXT1, RP3-342P20.2, TRAJ4, CHST10, PTH2R, AC006195.2, CTB-10G5.1, MKI67P1, CYP2B7P, CADM4, HMGN1P36, ENPP7P8, AANAT, RPS4XP14, EBAG9P1, RBBP8P1, CLN6, KRT8P34, ZNF519P4, UBE2CP2, COX7CP1, AP001258.5, RP11-383J24.2, RP11-829H16.5, LTV1P1,
CTD-2623N2.3, SNRPGP4, RP11-428L21.2, AC107081.1, BNIP3P27, GJB2, UPF3AP3, RPL34P6, AC013267.1, OR52U1P, RP11-300D11.3, AL355480.2, MAPK6P3, AC073657.1, MTND4P23, ATP13A3, RP1-27O5.3, CTC-308K20.4, CYCSP55, PSMD10P1, RP11-588L15.1, MYL7, RP11-708L7.9, PIWIL2, RPL23AP35,
IGKV3D-20, OR8S1, MTND3P1, ART1, RP11-712B9.6, RP11-1109M24.14, CTD-3116E22.6, AL353662.1, MTCO2P2, RPL12P18, RP11-545M17.2, RPS20P15, TRAJ8, RP11-684B2.3, PSG3, RPS3P2, GAPDHP62, PLSCR2, RPL35P2, POU5F1P6, RP11-718B12.5, CTBP2P4, RP11-253I19.4, LHX4, AC008522.1,
ARHGAP19-SLIT1, GIT1, FZD10, FAM197Y6, RP11-96O20.4, RP11-668G10.2, NUBP1, CH17-60O17.11, IGHVII-44-2D, NECAP1, TRAJ10, GDPD4, CDH10, RP3-391O22.3, CTA-276O3.4, FAM221B, GS1-124K5.10, HMGN1P3, RAB7B, AC079248.1, RP11-383F6.1, CTBP2P6, CLEC9A, BCLAF1P2, RP11-692M12.5,
TPM4P1, RP11-423E7.1, RP11-15P13.1, RP11-420K14.3, STX8P1, AGGF1P8, RP11-201O14.2, TRIM71, SUN3, RP11-114G11.3, FOXF1, RP3-453I5.2, RBMY2FP, AL596220.1, RPS20P31, BACH1, RP11-29H23.5, MGAT4EP, AKR1B10P2, BCL2L12, CEP192, IGKV1D-27, HNRNPA1P3, STC1, CTC-512J12.7,
PRMT8, RP11-167N24.3, CTD-2349B8.1, TNFAIP6, RP11-406H23.5, RP5-837O21.2, SRSF12, FRMD7, AL022397.1, RP3-437C15.1, SHISAL1, MAMLD1, PPIEL, ZBTB21, CTC-435M10.3, ZG16, OR10AE1P, OFCC1, AL645728.1, NDUFB5P1, MTATP8P2, CLIP1, DNAI3, ADAMTS9, ZNF284,
PABPC1P3, CD207, PABPC1L2A, NUCLEOLINP1, CHRNB3, AMBN, RHOT1, CTHRC1P1, RP11-267N12.2, MEGF11, SLC22A9, FTLP10, ZNF365, VRTN, RP11-428G5.7, RP13-130D24.1, AMT, C11orf87, RP11-166O4.4, SETP6, CHMP1B2P, FOXI3, CNTN6, PNLIPP1, AC008746.5,
AC004824.1, AC004824.2, SYTL4, ABCB11, RP1-37M3.8, OR7A17, CNBD2, DNAI4, PNPLA5, SMTNL1, CCDC62, FNDC3CP, SERPINE3, RP11-322D14.1, AC007347.1, PABPC1P1, FAM9B, NDUFB8P2, OR7E128P, SLC60A1, FBXW10B, SKIC2, TRAJ3, RP11-368M16.3, RP11-30L15.4,
RP11-308D16.2, FAM197Y2, KRT17P5, AC131263.1, ZNF562, NFKB1, NSRP1P1, OR7E115P, CRYGS, AKR1D1, RPS15AP10, KRT8P46, PELI3, CARINH, CLDN20, DCT, FARP2, FITM1, RP11-109N23.5, FHAD1, RP4-604A21.1, ALOX12P1, CT55, FAM181B, SLC18A1,
GPR25, KDM7A, IL20RB, RPL7AP10, HMX3, IGSF9B, RPL7P41, OCLM, RLIMP1, CBLC, DTNB, AL356289.1, RP11-401N16.2, AC092933.4, SERPINB7, MCHR2, SAXO4, ACO1, SDCBPP1, RP5-1022E24.6, AC138645.1, ACVR1B, P2RX3, HMGB1P14, MTRNR2L5

Transcription factor: GLIS3 (GLIS family zinc finger 3)
